Organism: Homo sapiens
Source: Probes & Drugs

Targets (24):
- ALDH1A1 (aldehyde dehydrogenase 1 family member A1): biochemical pActivity 4.55
- ALDOA (aldolase, fructose-bisphosphate A): biochemical pActivity 6.05
- ALOX15 (arachidonate 15-lipoxygenase): biochemical pActivity 4.8
- BLM (BLM RecQ like helicase): biochemical pActivity 5.55
- CASP1 (caspase 1): biochemical pActivity 5.0
- CASP7 (caspase 7): biochemical pActivity 5.0
- CYP1A2 (cytochrome P450 family 1 subfamily A member 2): biochemical pActivity 5.5
- CYP2C19 (cytochrome P450 family 2 subfamily C member 19): biochemical pActivity 4.5
- CYP2C9 (cytochrome P450 family 2 subfamily C member 9): biochemical pActivity 4.6
- CYP2D6 (cytochrome P450 family 2 subfamily D member 6 (gene/pseudogene)): biochemical pActivity 5.6
- CYP3A4 (cytochrome P450 family 3 subfamily A member 4): biochemical pActivity 4.5
- FBXO3 (F-box protein 3): biochemical pActivity 5.95
- FFP: biochemical pActivity 4.3
- IMPA1 (inositol monophosphatase 1): biochemical pActivity 4.8
- KDM4E (lysine demethylase 4E): biochemical pActivity 6.45
- KMT2A (lysine methyltransferase 2A): biochemical pActivity 4.75
- KMT5A (lysine methyltransferase 5A): biochemical pActivity 6.16; cellular pActivity 6.16
- LEF: biochemical pActivity 5.0
- MAPT (microtubule associated protein tau): biochemical pActivity 4.88
- MEN1 (menin 1): biochemical pActivity 4.75
- RECQL (RecQ like helicase): biochemical pActivity 5.05
- RORC (RAR related orphan receptor C): biochemical pActivity 5.92
- THRB (thyroid hormone receptor beta): biochemical pActivity 5.72
- TP53 (tumor protein p53): biochemical pActivity 5.95

Compound: BVT 948
